Dendritic cell, Brain, Melanoma
Homo sapiens, CellMarker 2.0

Cell Ontology: CL:0000451
Papers: CD11c+CD163+ Cells and Signal Transducer and Activator of Transcription 3 (STAT3) Expression Are Common in Melanoma Leptomeningeal Disease. Frontiers in immunology 2021 (PMID 34691054)
Tissue: Brain
Condition: Melanoma

Marker genes (1):
- ITGAX (integrin subunit alpha X): experiment (PMID 34691054)
